# Psoriasiform dermatitis

Organism: Homo sapiens
Source: Human Phenotype Ontology gene annotations

A skin abnormality characterized by redness and irritation, with thick, red skin that displays flaky, silver-white patches (scales).

Genes with this phenotype in their diseases (37):
- SPINK5 (serine peptidase inhibitor Kazal type 5): Netherton syndrome (OMIM:256500, 2/2)
- HLA-DRB1 (major histocompatibility complex, class II, DR beta 1): Bullous pemphigoid (ORPHA:703, frequent)
- BCL11B (BCL11 transcription factor B): immunodeficiency 49 (OMIM:617237, 1/1)
- HLA-B (major histocompatibility complex, class I, B): ankylosing spondylitis 1 (OMIM:106300)
- SLC29A3 (solute carrier family 29 member 3): H syndrome (ORPHA:168569, occasional)
- PI4KA (phosphatidylinositol 4-kinase alpha): Combined immunodeficiency-multiple intestinal atresia (ORPHA:436252, very rare)
- KNSTRN (kinetochore localized astrin (SPAG5) binding protein): Combined immunodeficiency with facio-oculo-skeletal anomalies (ORPHA:221139, frequent)
- LIG4 (DNA ligase 4): DNA ligase IV deficiency (OMIM:606593, 1/4)
- CARD14 (caspase recruitment domain family member 14): psoriasis 2 (OMIM:602723)
- GJB2 (gap junction protein beta 2): KID syndrome (ORPHA:477, occasional)
- HLA-DQB1 (major histocompatibility complex, class II, DQ beta 1): Bullous pemphigoid (ORPHA:703, frequent)
- IL2RA (interleukin 2 receptor subunit alpha): immunodeficiency due to CD25 deficiency (OMIM:606367, 1/1)
- IL36RN (interleukin 36 receptor antagonist): psoriasis 14, pustular (OMIM:614204, 14/14)
- GATA3 (GATA binding protein 3): Hypoparathyroidism-sensorineural deafness-renal disease syndrome (ORPHA:2237, very rare)
- PIGA (phosphatidylinositol glycan anchor biosynthesis class A): multiple congenital anomalies-hypotonia-seizures syndrome 2 (OMIM:300868, 1/1)
- IGKC (immunoglobulin kappa constant): Recurrent infections associated with rare immunoglobulin isotypes deficiency (ORPHA:183675, very rare)
- NFKB2 (nuclear factor kappa B subunit 2): Deficiency in anterior pituitary function-variable immunodeficiency syndrome (ORPHA:293978, occasional); immunodeficiency, common variable, 10 (OMIM:615577, 1/4)
- AP1S3 (adaptor related protein complex 1 subunit sigma 3): psoriasis 15, pustular, susceptibility to (OMIM:616106)
- IGHG2 (immunoglobulin heavy constant gamma 2 (G2m marker)): Recurrent infections associated with rare immunoglobulin isotypes deficiency (ORPHA:183675, very rare)
- CTLA4 (cytotoxic T-lymphocyte associated protein 4): autoimmune lymphoproliferative syndrome due to CTLA4 haploinsufficiency (OMIM:616100, 3/14); Autoimmune lymphoproliferative syndrome due to CTLA4 haploinsuffiency (ORPHA:436159, occasional)
- STAT5B (signal transducer and activator of transcription 5B): Laron syndrome with immunodeficiency (ORPHA:220465, occasional)
- DHRS3 (dehydrogenase/reductase 3): craniosynostosis-scoliosis syndrome (OMIM:621499, 1/1)
- FLI1 (Fli-1 proto-oncogene, ETS transcription factor): bleeding disorder, platelet-type, 21 (OMIM:617443, very rare)
- TTC7A (tetratricopeptide repeat domain 7A): gastrointestinal defects and immunodeficiency syndrome 1 (OMIM:243150, occasional); Combined immunodeficiency-multiple intestinal atresia (ORPHA:436252, very rare)
- GJB6 (gap junction protein beta 6): KID syndrome (ORPHA:477, occasional)
- MSMO1 (methylsterol monooxygenase 1): microcephaly-congenital cataract-psoriasiform dermatitis syndrome (OMIM:616834, 1/1)
- ADAM17 (ADAM metallopeptidase domain 17): Neonatal erythroderma-autoinflammation-inflammatory bowel disease syndrome (ORPHA:294023, frequent)
- IRF2BP2 (interferon regulatory factor 2 binding protein 2): immunodeficiency, common variable, 14 (OMIM:617765, 1/3)
- FOXP3 (forkhead box P3): Immune dysregulation-polyendocrinopathy-enteropathy-X-linked syndrome (ORPHA:37042, occasional)
- PIK3CD (phosphatidylinositol-4,5-bisphosphate 3-kinase catalytic subunit delta): Combined immunodeficiency with facio-oculo-skeletal anomalies (ORPHA:221139, frequent)
- HLA-C (major histocompatibility complex, class I, C): psoriasis 1 (OMIM:177900)
- PTBP1 (polypyrimidine tract binding protein 1): STAD syndrome (OMIM:621495, 1/1)
- DSG1 (desmoglein 1): severe dermatitis-multiple allergies-metabolic wasting syndrome (OMIM:615508, 3/3)
- TP63 (tumor protein p63): Limb-mammary syndrome (ORPHA:69085, very rare)
- CACNA1G (calcium voltage-gated channel subunit alpha1 G): Spinocerebellar ataxia type 42 (ORPHA:458803, occasional)
- HR (HR lysine demethylase and nuclear receptor corepressor): Alopecia universalis (ORPHA:701, very rare)
- MBTPS1 (membrane bound transcription factor peptidase, site 1): cataract, alopecia, oral mucosal disorder, and psoriasis-like syndrome (OMIM:621252, 2/2)

Identifier: HP:0003765
Synonyms: Psoriasis
Parent terms: is a Inflammatory abnormality of the skin
